Organism: Homo sapiens
Source: KEA3, STRING.bind library
Content: physical partners from STRING

Interacting proteins (88):
- CCP110 (centriolar coiled-coil protein 110)
- MED10 (mediator complex subunit 10)
- CEP57 (centrosomal protein 57)
- CEP164 (centrosomal protein 164)
- CSNK1E (casein kinase 1 epsilon)
- CDC37 (cell division cycle 37, HSP90 cochaperone)
- SSNA1 (SS nuclear autoantigen 1)
- HAUS8 (HAUS augmin like complex subunit 8)
- HAUS3 (HAUS augmin like complex subunit 3)
- SDCCAG8 (SHH signaling and ciliogenesis regulator SDCCAG8)
- NEK2 (NIMA related kinase 2)
- CEP63 (centrosomal protein 63)
- DYNC1H1 (dynein cytoplasmic 1 heavy chain 1)
- CEP76 (centrosomal protein 76)
- CKAP5 (cytoskeleton associated protein 5)
- SFI1 (SFI1 centrin binding protein)
- HAUS5 (HAUS augmin like complex subunit 5)
- HAUS2 (HAUS augmin like complex subunit 2)
- NDE1 (nudE neurodevelopment protein 1)
- NEDD1 (NEDD1 gamma-tubulin ring complex targeting factor)
- OFD1 (OFD1 centriole and centriolar satellite protein)
- CCND3 (cyclin D3)
- CEP78 (centrosomal protein 78)
- HNRNPK (heterogeneous nuclear ribonucleoprotein K)
- TH (tyrosine hydroxylase)
- PLK4 (polo like kinase 4)
- MAPRE1 (microtubule associated protein RP/EB family member 1)
- DCTN3 (dynactin subunit 3)
- HSP90AA1 (heat shock protein 90 alpha family class A member 1)
- CEP131 (centrosomal protein 131)
- TUBB4A (tubulin beta 4A class IVa)
- HAUS7 (HAUS augmin like complex subunit 7)
- PRKAR2B (protein kinase cAMP-dependent type II regulatory subunit beta)
- SPDEF (SAM pointed domain containing ETS transcription factor)
- CEP290 (centrosomal protein 290)
- HAUS1 (HAUS augmin like complex subunit 1)
- ODF2 (outer dense fiber of sperm tails 2)
- CDK5RAP2 (CDK5 regulatory subunit associated protein 2)
- CPAP (centrosome assembly and centriole elongation protein)
- DYNC1I2 (dynein cytoplasmic 1 intermediate chain 2)
- TUBA4A (tubulin alpha 4a)
- CEP72 (centrosomal protein 72)
- PPP2R1A (protein phosphatase 2 scaffold subunit Aalpha)
- TUBB4B (tubulin beta 4B class IVb)
- CEP250 (centrosomal protein 250)
- YWHAE (tyrosine 3-monooxygenase/tryptophan 5-monooxygenase activation protein epsilon)
- ALMS1 (ALMS1 centrosome and basal body associated protein)
- PCNT (pericentrin)
- CDK9 (cyclin dependent kinase 9)
- IRF2BP2 (interferon regulatory factor 2 binding protein 2)
- CEP41 (centrosomal protein 41)
- DYNLL1 (dynein light chain LC8-type 1)
- YWHAG (tyrosine 3-monooxygenase/tryptophan 5-monooxygenase activation protein gamma)
- TUBB (tubulin beta class I)
- PLK1 (polo like kinase 1)
- MED4 (mediator complex subunit 4)
- CEP192 (centrosomal protein 192)
- CDK12 (cyclin dependent kinase 12)
- CEP135 (centrosomal protein 135)
- AR (androgen receptor)
- CSNK2A2 (casein kinase 2 alpha 2)
- CLASP1 (cytoplasmic linker associated protein 1)
- HAUS4 (HAUS augmin like complex subunit 4)
- CNTRL (centriolin)
- CDK19 (cyclin dependent kinase 19)
- PCM1 (pericentriolar material 1)
- HAUS6 (HAUS augmin like complex subunit 6)
- CDK1 (cyclin dependent kinase 1)
- EIF3F (eukaryotic translation initiation factor 3 subunit F)
- PAFAH1B1 (platelet activating factor acetylhydrolase 1b regulatory subunit 1)
- AKAP9 (A-kinase anchoring protein 9)
- TUBA1A (tubulin alpha 1a)
- CETN2 (centrin 2)
- CEP152 (centrosomal protein 152)
- CDK8 (cyclin dependent kinase 8)
- CEP70 (centrosomal protein 70)
- DCTN2 (dynactin subunit 2)
- CCNC (cyclin C)
- MED27 (mediator complex subunit 27)
- ACTR1A (actin related protein 1A)
- TUBG1 (tubulin gamma 1)
- CDK11A (cyclin dependent kinase 11A)
- CSNK1D (casein kinase 1 delta)
- CDK13 (cyclin dependent kinase 13)
- PRKACA (protein kinase cAMP-activated catalytic subunit alpha)
- CEP43 (centrosomal protein 43)
- MAPK4 (mitogen-activated protein kinase 4)
- NINL (ninein like)

Kinase: CDK11B (cyclin dependent kinase 11B)
